Set: endosome organization (GO:0007032)
Species: Saccharomyces cerevisiae
Database: YeastEnrichr library GO Biological Process 2018
Set type: genes annotated to a Gene Ontology biological process

Genes (16):
BLI1, BLS1, BRO1, CNL1, DID4, DOA4, KXD1, LSB6, PEP3, PEP5, SNF7, SNN1, VAB2, VPS20, VPS24, VPS4
